GO term: endoplasmic reticulum-plasma membrane contact site
Species: Homo sapiens
Database: Gene Ontology annotations
Description: A contact site between the endoplasmic reticulum membrane and the plasma membrane, structured by bridging complexes.
Identifier: GO:0140268
Synonyms: endoplasmic reticulum-plasma membrane contact junction; EPCS; ER-plasma membrane contact site; ER-PM contact site
Parent terms: is a organelle membrane contact site
Aspect: cellular component
Evidence codes: IBA biological aspect of ancestor; IC inferred by curator; IDA direct assay; IEA electronic annotation; ISS sequence or structural similarity

Genes annotated directly (21):
- OSBPL3 (oxysterol binding protein like 3): is active in, IDA PMID:32234213
- ESYT2 (extended synaptotagmin 2): located in, IDA PMID:27044890; IDA PMID:30220461
- PITPNC1 (phosphatidylinositol transfer protein cytoplasmic 1): is active in, IC PMID:22822086
- VAPB (VAMP associated protein B and C): is active in, ISS
- LTAP1 (lipid transport auxiliary protein 1): located in, IDA PMID:40269155
- OSBPL5 (oxysterol binding protein like 5): is active in, IDA PMID:26206935 | located in, IDA PMID:26206935; IDA PMID:30220461; IEA
- SACM1L (SAC1 like phosphatidylinositide phosphatase): located in, IDA PMID:27044890
- BLTP2 (bridge-like lipid transfer protein family member 2): located in, ISS
- PITPNM1 (phosphatidylinositol transfer protein membrane associated 1): is active in, IDA PMID:25887399; IDA PMID:26028218 | located in, IEA
- OSBPL6 (oxysterol binding protein like 6): is active in, ISS (part of brain)
- PITPNM2 (phosphatidylinositol transfer protein membrane associated 2): is active in, IDA PMID:25887399 | located in, IEA
- GRAMD1C (GRAM domain containing 1C): is active in, IBA | located in, ISS; IEA
- GRAMD1A (GRAM domain containing 1A): is active in, IBA | located in, ISS; IEA
- BLTP1 (bridge-like lipid transfer protein family member 1): located in, ISS
- STIMATE (STIM activating enhancer): located in, IDA PMID:26644574
- SARAF (store-operated calcium entry associated regulatory factor): located in, IDA PMID:22464749
- GRAMD1B (GRAM domain containing 1B): is active in, IBA | located in, IDA PMID:30220461
- IQSEC1 (IQ motif and Sec7 domain ArfGEF 1): is active in, IDA PMID:32234213
- C2CD2L (C2CD2 like): located in, IDA PMID:28209843
- OSBPL8 (oxysterol binding protein like 8): is active in, IDA PMID:26206935 | located in, IEA
- ESYT3 (extended synaptotagmin 3): located in, IDA PMID:30220461
